regulation of cellular response to transforming growth factor beta stimulus
Drosophila melanogaster, Gene Ontology annotations

Any process that modulates the frequency, rate or extent of cellular response to transforming growth factor beta stimulus.

Identifier: GO:1903844
Synonyms: regulation of cellular response to TGF-beta stimulus; regulation of cellular response to TGFbeta stimulus
Parent terms: is a regulation of cellular response to growth factor stimulus
Regulates: regulates cellular response to transforming growth factor beta stimulus
Aspect: biological process
Evidence codes: IEA electronic annotation

Genes annotated directly (1):
- wmd (wing morphogenesis defect): involved in, IEA
